Disease: learning disability
Species: Rattus norvegicus
Database: Rat Genome Database disease ontology annotations
Description: A specific developmental disorder that involves difficulty in scholastic skills such as reading, writing, spelling, reasoning, recalling and/or organizing information resulting from the brain's inability to receive and process information.
Identifier: DOID:8927
Synonyms: academic skill disorder; adult learning disorder; adult learning disorders; Developmental Academic Disorder; Developmental Academic Disorders; Developmental Disorders of Scholastic Skills
Parent terms: is a specific developmental disorder; is a communication disorder; is a Neurodevelopmental Disorders
Child terms with annotated genes: writing disorder (1); chromosome 17q11.2 deletion syndrome (2); Riddle syndrome (1); dyscalculia (4); reading disorder (27); Epilepsy, X-linked, with or without impaired intellectual development and dysmorphic features (3)
Evidence codes: IEP expression pattern; ISO sequence orthology

Genes annotated directly (122):
- Ache (acetylcholinesterase): ISO from CTD PMID:18533140
- Ago2 (argonaute RISC catalytic component 2): ISO from ClinVar PMID:25741868
- Aldh5a1 (aldehyde dehydrogenase 5 family, member A1): ISO from ClinVar PMID:28492532
- Apc2 (APC regulator of WNT signaling pathway 2): ISO from ClinVar PMID:28492532
- Apod (apolipoprotein D): ISO from CTD PMID:18419796
- App (amyloid beta precursor protein): ISO from CTD PMID:16474004
- Arid1a (AT-rich interaction domain 1A): ISO from ClinVar PMID:25741868
- Ash1l (ASH1 like histone lysine methyltransferase): ISO from ClinVar PMID:25741868
- Atrx (ATRX, chromatin remodeler): ISO from ClinVar PMID:10632111
- Bcl2 (BCL2, apoptosis regulator): ISO from CTD PMID:17967740
- Cacna1a (calcium voltage-gated channel subunit alpha1 A): ISO from ClinVar PMID:28492532
- Cacna1h (calcium voltage-gated channel subunit alpha1 H): ISO from ClinVar PMID:25741868
- Camkmt (calmodulin-lysine N-methyltransferase): ISO from CTD PMID:26247364
- Cbl (Cbl proto-oncogene): ISO from ClinVar PMID:25741868
- Chd2 (chromodomain helicase DNA binding protein 2): ISO from ClinVar PMID:28492532
- Chrnb1 (cholinergic receptor nicotinic beta 1 subunit): ISO from ClinVar PMID:17576681
- Cit (citron rho-interacting serine/threonine kinase): ISO from ClinVar PMID:25741868
- Clcn4 (Cl-/H+ antiporter 4): ISO from ClinVar PMID:25741868
- Cltc (clathrin heavy chain): ISO from ClinVar PMID:25741868
- Cnksr2 (connector enhancer of kinase suppressor of Ras 2): ISO from ClinVar PMID:25741868
- Cntnap2 (contactin associated protein 2): ISO PMID:26873041
- Ctcf (CCCTC-binding factor): ISO from ClinVar PMID:25741868
- Ctnnb1 (catenin beta 1): ISO from ClinVar PMID:23033978
- Dbn1 (drebrin 1): ISO PMID:19837137
- Ddx3x (DEAD-box helicase 3, X-linked): ISO from ClinVar PMID:25741868
- Dhx30 (DExH-box helicase 30): ISO from ClinVar PMID:25741868
- Dlg4 (discs large MAGUK scaffold protein 4): ISO from ClinVar PMID:25741868
- Dync1h1 (dynein cytoplasmic 1 heavy chain 1): ISO from ClinVar PMID:10862709
- Elavl4 (ELAV like RNA binding protein 4): IEP PMID:23545166
- Fgd1 (FYVE, RhoGEF and PH domain containing 1): ISO from ClinVar PMID:25741868
- Fgf10 (fibroblast growth factor 10): ISO from ClinVar PMID:25741868
- Fgfr2 (fibroblast growth factor receptor 2): ISO from ClinVar PMID:24127277
- Ghr (growth hormone receptor): ISO PMID:22750159
- Gk (glycerol kinase): ISO from ClinVar PMID:25741868
- Gria1 (glutamate ionotropic receptor AMPA type subunit 1): ISO from CTD PMID:16495937
- Hcfc1 (host cell factor C1): ISO from ClinVar PMID:17576681
- Hmox1 (heme oxygenase 1): ISO from CTD PMID:11718997
- Htr1a (5-hydroxytryptamine receptor 1A): ISO from CTD PMID:12591222
- Htr7 (5-hydroxytryptamine receptor 7): ISO from CTD PMID:21859099
- Igf1 (insulin-like growth factor 1): ISO from CTD PMID:34632857
- Ikbkg (inhibitor of nuclear factor kappa B kinase regulatory subunit gamma): ISO PMID:24489960
- Il1b (interleukin 1 beta): ISO from CTD PMID:21290410
- Il1rn (interleukin 1 receptor antagonist): ISO PMID:10751560; ISO from CTD PMID:25665855
- Il6 (interleukin 6): disease progression, ISO PMID:9037082
- Iqsec2 (IQ motif and Sec7 domain ArfGEF 2): ISO from ClinVar PMID:25741868
- Kat6a (lysine acetyltransferase 6A): ISO from ClinVar PMID:25741868
- Kcnq2 (potassium voltage-gated channel subfamily Q member 2): ISO from ClinVar PMID:25741868
- Kcnt1 (potassium sodium-activated channel subfamily T member 1): ISO from ClinVar PMID:28492532
- Kif11 (kinesin family member 11): ISO from ClinVar PMID:22284827
- Kif1a (kinesin family member 1A): ISO from ClinVar PMID:28492532
- Kl (Klotho): ISO from CTD PMID:25309793
- Kmt2b (lysine methyltransferase 2B): ISO from ClinVar PMID:32581362
- Kmt2c (lysine methyltransferase 2C): ISO from ClinVar PMID:25741868
- Kmt5b (lysine methyltransferase 5B): ISO from ClinVar PMID:25741868
- Lamb1 (laminin subunit beta 1): ISO from ClinVar PMID:25741868
- Lig4 (DNA ligase 4): ISO from ClinVar PMID:11779494
- Map3k12 (mitogen activated protein kinase kinase kinase 12): ISO from ClinVar PMID:25741868
- Mapk1 (mitogen activated protein kinase 1): ISO from ClinVar PMID:25741868
- Mapt (microtubule-associated protein tau): ISO from CTD PMID:24556215
- Mau2 (MAU2 sister chromatid cohesion factor): ISO from ClinVar PMID:25741868
- Mecp2 (methyl CpG binding protein 2): ISO from CTD PMID:19921286
- Med13 (mediator complex subunit 13): ISO from ClinVar PMID:25741868
- Meis2 (Meis homeobox 2): ISO PMID:24678003
- Micu1 (mitochondrial calcium uptake 1): ISO from CTD PMID:24336167
- Mid1 (midline 1): ISO from ClinVar PMID:17221865
- Mir124-3 (microRNA 124-3): ISO from CTD PMID:28867212
- Mre11 (MRE11 double strand break repair nuclease): ISO from ClinVar PMID:23080121
- Mt1a (metallothionein 1a): ISO from CTD PMID:16216453
- Mt2 (metallothionein 2): ISO from CTD PMID:16216453
- Nf1 (neurofibromin 1): ISO PMID:11279521; ISO from ClinVar PMID:17576681; ISO from CTD PMID:21949590
- Nf2 (NF2, moesin-ezrin-radixin like (MERLIN) tumor suppressor): ISO from ClinVar PMID:1484939
- Nrxn1 (neurexin 1): ISO from ClinVar PMID:25741868
- Nsd2 (nuclear receptor binding SET domain protein 2): ISO from ClinVar PMID:25741868
- Ntf4 (neurotrophin 4): ISO PMID:10869436
- Nubpl (NUBP iron-sulfur cluster assembly factor, mitochondrial): ISO from ClinVar PMID:20818383
- Nus1 (NUS1 dehydrodolichyl diphosphate synthase subunit): ISO from ClinVar PMID:25741868
- Pafah1b1 (platelet-activating factor acetylhydrolase 1b, regulatory subunit 1): ISO PMID:10541472
- Pde1b (phosphodiesterase 1B): ISO from CTD PMID:12077213
- Pdgfrb (platelet derived growth factor receptor beta): ISO from ClinVar PMID:25741868
- Pdha1 (pyruvate dehydrogenase E1 subunit alpha 1): ISO from ClinVar PMID:21914562
- Phip (PHIP subunit of CUL4-Ring ligase complex): ISO from ClinVar PMID:25741868
- Pnoc (prepronociceptin): ISO from CTD PMID:10401555
- Polg (DNA polymerase gamma, catalytic subunit): ISO from ClinVar PMID:11555352
- Polr2a (RNA polymerase II subunit A): ISO from ClinVar PMID:25741868
- Por (cytochrome p450 oxidoreductase): ISO from CTD PMID:21987461
- Ppp1cb (protein phosphatase 1 catalytic subunit beta): ISO from ClinVar PMID:25741868
- Prkn (parkin RBR E3 ubiquitin protein ligase): ISO from CTD PMID:12915482
- Psen1 (presenilin 1): ISO from CTD PMID:25213453
- Psmd12 (proteasome 26S subunit, non-ATPase 12): ISO from ClinVar PMID:25741868
- Ptpn11 (protein tyrosine phosphatase, non-receptor type 11): ISO from ClinVar PMID:11992261
- Rere (arginine-glutamic acid dipeptide repeats): ISO from ClinVar PMID:25741868
- Rps6ka3 (ribosomal protein S6 kinase A3): ISO from ClinVar PMID:25741868
- Scaf4 (SR-related CTD-associated factor 4): ISO from ClinVar PMID:25741868
- Scn2a (sodium voltage-gated channel alpha subunit 2): ISO from ClinVar PMID:25741868
- Scn8a (sodium voltage-gated channel alpha subunit 8): ISO from ClinVar PMID:23708187
- Setd5 (SET domain containing 5): ISO from ClinVar PMID:28492532
- Shank3 (SH3 and multiple ankyrin repeat domains 3): ISO from ClinVar PMID:25741868
- Sigmar1 (sigma non-opioid intracellular receptor 1): ISO from CTD PMID:15451042
- Slc17a6 (solute carrier family 17 member 6): ISO from CTD PMID:21295146
- Slc17a7 (solute carrier family 17 member 7): ISO from CTD PMID:21295146
- Slc2a1 (solute carrier family 2 member 1): ISO from ClinVar PMID:19630075
- Slc6a1 (solute carrier family 6 member 1): ISO from ClinVar PMID:25741868
- Spg11 (SPG11 vesicle trafficking associated, spatacsin): ISO from ClinVar PMID:25741868
- Surf1 (SURF1, cytochrome c oxidase assembly factor): ISO from ClinVar PMID:10443880
- Syp (synaptophysin): ISO from CTD PMID:21295146
- Szt2 (SZT2 subunit of KICSTOR complex): ISO from ClinVar PMID:23932106
- Taf1 (TATA-box binding protein associated factor 1): ISO from ClinVar PMID:25741868
- Tbc1d24 (TBC1 domain family, member 24): ISO from ClinVar PMID:25741868
- Th (tyrosine hydroxylase): ISO from CTD PMID:10984662; ISO from ClinVar PMID:25741868
- Tlk2 (tousled-like kinase 2): ISO from ClinVar PMID:25741868
- Tlr4 (toll-like receptor 4): ISO from CTD PMID:29107071
- Tmem94 (transmembrane protein 94): ISO from ClinVar PMID:25741868
- Traf7 (TNF receptor associated factor 7): ISO from ClinVar PMID:25741868
- Trh (thyrotropin releasing hormone): ISO from CTD PMID:8405091
- Trio (trio Rho guanine nucleotide exchange factor): ISO from ClinVar PMID:25741868
- Trrap (transformation/transcription domain-associated protein): ISO from ClinVar PMID:25741868
- Tspear (thrombospondin-type laminin G domain and EAR repeats): ISO from ClinVar PMID:24033266
- Tuba1a (tubulin, alpha 1A): ISO from ClinVar PMID:25741868
- Tubb3 (tubulin, beta 3 class III): ISO from ClinVar PMID:18414213
- Vegfa (vascular endothelial growth factor A): ISO from CTD PMID:20801723
- Vwf (von Willebrand factor): ISO from ClinVar PMID:16985174
- Zmym2 (zinc finger MYM-type containing 2): ISO from ClinVar PMID:25741868

Genes annotated directly: ISO from ClinVar (19):
Aff2 Asxl3 Atp2b2 Bbip1 Cacna1d Chd5 Eef1a2 Ep300 Fbxo28 Frmpd4 Kmt2e Mapk8ip3 Med23 Ptprq Slc17a5 Smarcb1 Stag1 Ywhag Zic1

Further genes annotated to more specific terms (30):
- Ankrd11 (ankyrin repeat domain 11)
- Araf (A-Raf proto-oncogene, serine/threonine kinase)
- Brwd3 (bromodomain and WD repeat domain containing 3)
- Chrna4 (cholinergic receptor nicotinic alpha 4 subunit)
- Dcdc2a (doublecortin domain containing 2a)
- Dnaaf4 (dynein axonemal assembly factor 4)
- Dnah11 (dynein, axonemal, heavy chain 11)
- Drd4 (dopamine receptor D4)
- Dscam (DS cell adhesion molecule)
- Foxp2 (forkhead box P2)
- Frmd5 (FERM domain containing 5)
- Gabra3 (gamma-aminobutyric acid type A receptor subunit alpha 3)
- Kcna1 (potassium voltage-gated channel subfamily A member 1)
- Kcnb1 (potassium voltage-gated channel subfamily B member 1)
- Kcnh1 (potassium voltage-gated channel subfamily H member 1)
- Ncan (neurocan)
- Nexmif (neurite extension and migration factor)
- Nr2f1 (nuclear receptor subfamily 2, group F, member 1)
- Nsd1 (nuclear receptor binding SET domain protein 1)
- Orai1 (ORAI calcium release-activated calcium modulator 1)
- Pcdh19 (protocadherin 19)
- Prickle2 (prickle planar cell polarity protein 2)
- Rnf135 (ring finger protein 135)
- Rnf168 (ring finger protein 168)
- Slc6a3 (solute carrier family 6 member 3)
- Smc1a (structural maintenance of chromosomes 1A)
- Stim1 (stromal interaction molecule 1)
- Stx1b (syntaxin 1B)
- Syn1 (synapsin I)
- Trmu (tRNA mitochondrial 2-thiouridylase)
